Organism: Homo sapiens
Source: Enrichr library Rummagene signatures
Set type: gene sets mined from supplementary tables of open-access papers
Resource: https://rummagene.com/

Labelled up (959):
ABAT, ABCA12, ABCC8, ABLIM2, ABTB3, ACAA2, ACSL4, ACTL6B, ACYP1, ADAM22, ADAM23, ADAMTS14, ADAMTS18, ADCY1, ADCY5, ADCYAP1, ADD2, ADGRG1, ADGRL3, ADRA2A, AGPAT4, AGPS, AGT, AJAP1, AKIRIN2,
ALDH1A1, ALKAL1, ALMS1, AMIGO2, AMPH, ANK2, ANO6, ANO9, ANP32E, ANTXR1, AP1S2, AP3B2, APBB2, APLP1, APOBEC3B, APOBEC3D, APOBEC3F, APOBEC3G, APOBEC3H, APP, ARHGAP24, ARHGAP25, ARHGEF2, ARHGEF40, ARHGEF7,
ARL4C, ARL6IP6, ARMCX2, ASCL1, ASPM, ASRGL1, ASTN1, ASXL3, ATF3, ATP1B1, ATP2A3, ATP2B4, ATP8A2, B3GAT1, B3GNT7, B4GALT5, BAALC, BAMBI, BCL2, BDKRB1, BEND5, BEND7, BEST3, BEX1, BEX2,
BMAL2, BMP8A, BMP8B, BSN, BTBD3, BTG3, BUB1, C1QL1, C2CD4B, CA10, CA8, CABP7, CACNA1C, CACNA2D1, CACNA2D2, CACNA2D3, CADM1, CADPS, CALB2, CALCA, CALM2, CAMK1D, CAMK2B, CAMTA1, CAND2,
CASP8AP2, CBFA2T2, CBLN2, CBX5, CCDC150, CCDC82, CCDC88A, CCL28, CCNE2, CD55, CD83, CDC25B, CDC7, CDCA7, CDCA8, CDH2, CDH24, CDHR1, CDKAL1, CDKN1A, CDKN1C, CDKN2A, CDKN2B, CDKN2C, CDKN2D,
CEACAM1, CEACAM21, CEACAM5, CEACAM6, CEACAM7, CECR2, CEL, CELF3, CELF4, CELSR3, CEMIP, CENPF, CENPV, CEP162, CEP170, CERK, CFAP61, CHD7, CHGA, CHGB, CHL1, CHML, CHN1, CHRNA3, CHRNA9,
CHRNB2, CHST1, CHST11, CIART, CIBAR1, CIT, CKAP2L, CKM, CKS1B, CLIC6, CLSPN, CLSTN2, CLVS1, CNKSR3, CNN3, CNPY4, CNR1, CNRIP1, CNTN4, CNTNAP2, COL22A1, COQ10A, CORO1C, CORO2B, COTL1,
CPE, CPLX2, CPM, CPNE2, CPT1C, CRABP1, CRACD, CRIP1, CRIP2, CRMP1, CRTAC1, CSRNP3, CSRP2, CTHRC1, CTNNA2, CTSS, CTTNBP2, CXCL1, CXCL17, CXCL2, CXCL3, CXCR4, CXXC4, CYB5R4, CYP4B1,
DACH1, DBH, DBNDD2, DCDC2, DCLK1, DCX, DDC, DDX11, DDX11L8, DDX12P, DEK, DEPDC1B, DEPP1, DERA, DISP2, DLGAP1, DLL1, DLL3, DLL4, DLX5, DLX6, DNAJC12, DNAJC6, DNALI1, DNER,
DNM1, DNMT1, DOCK3, DOK6, DONSON, DPY19L1, DPYSL2, DPYSL3, DPYSL5, DRC8, DRD1, DSCAML1, DSCC1, DTL, DTNA, DUSP10, DUSP26, DUSP4, DUSP6, E2F7, E2F8, ECHDC1, EEIG2, EFNA5, EFR3B,
EID2B, ELAVL2, ELAVL3, ELAVL4, ELF4, ELOVL4, ENAH, ENO2, ENO3, ENTPD3, EPHA7, EPHB1, EPHB2, ERC2, ERICH3, ERICH5, ESPL1, ESPN, ETS1, ETS2, ETV5, EYA1, FAM13A, FAM167A, FAM171B,
FAM184A, FANCA, FANCL, FAR1, FAR2, FBXL16, FBXO5, FCGBP, FCRL3, FCRL5, FGF12, FGF18, FGF9, FGFR2, FHL2, FLI1, FLRT1, FMN2, FMNL2, FOXA2, FOXJ1, FOXP2, FRAS1, FRMD3, FRMD5,
FRY, FRZB, FSD1L, FYN, GAB2, GAB4, GABRB3, GAD1, GADD45A, GALNT6, GAS6, GCNT3, GDAP1, GFI1, GGH, GINS2, GLDN, GLIS3, GLRB, GLS2, GLT8D2, GNAO1, GNAZ, GNB4, GNG2,
GNG4, GPC3, GPC4, GPC5, GPC6, GPM6B, GPR158, GPRC5B, GPRIN1, GPSM2, GPX2, GPX7, GRAMD2A, GRIK1, GRIK2, GRIK3, GRK5, GRM8, GSN, GSTP1, H3-3A, H3-5, HCN3, HECW2, HEPACAM2,
HES6, HEY1, HEY2, HMGB2, HMGB3, HMGN2, HMGN3, HMGN5, HOXB2, HOXB5, HOXB6, HOXB7, HOXB8, HOXB9, HOXC9, HOXD1, HOXD10, HOXD11, HOXD13, HOXD8, HPSE, HRK, HS3ST1, HSPB8, HTR2B,
ICA1L, ICAM2, ID1, ID2, ID3, ID4, IER5, IFI27, IFI27L1, IFI27L2, IGFBP2, IGFBP5, IGFBPL1, IGSF10, IGSF21, IGSF3, IKZF3, IL17RB, INA, INHBE, INPP1, INSM1, IP6K3, IQCN, IRF1,
ISL1, ISLR2, ITGA9, ITGB3BP, ITM2C, IVNS1ABP, JAKMIP1, JAKMIP2, JAM3, JSRP1, KATNAL1, KCNA1, KCNB2, KCNC1, KCNH2, KCNH3, KCNH6, KCNH8, KCNIP3, KCNJ6, KCNK10, KCNK3, KCNK5, KCNK9, KCNMB2,
KCNS3, KCTD12, KCTD16, KHDRBS3, KIF14, KIF15, KIF18A, KIF18B, KIF19, KIF1A, KIF26A, KIF2A, KIF2C, KIRREL2, KIT, KITLG, KLF12, KLF5, KLHL14, KLHL2, KLK11, KLK12, KNTC1, KPNA2, KRT40,
KRT5, KSR2, L1CAM, L3MBTL4, LAPTM4B, LCA5, LFNG, LGALS3BP, LGI2, LGR5, LHFPL6, LHX2, LMCD1, LMNB1, LMO3, LMO4, LPCAT1, LPGAT1, LPIN1, LPL, LRATD1, LRP2, LRP4, LRRC10B, LRRC34,
LRRC8C, LRRCC1, LRRN2, LRRN3, LSAMP, LYPD1, LZTS1, MACC1, MAL, MANEAL, MAP1B, MAP2, MAP6, MAPK4, MAPRE2, MARCKS, MARK1, MAST1, MATN2, MBIP, MBNL3, MCAM, MCM6, MCOLN3, MCUB,
MEIS1, MET, MEX3B, MFSD2A, MGAT5B, MICAL1, MIER1, MLF1, MMP16, MNS1, MPP1, MRAP2, MSANTD3-TMEFF1, MSH2, MTSS1, MTURN, MTUS2, MUC1, MUC15, MUC16, MYBL1, MYT1, NAB1, NALF1, NANOS1,
NAV1, NAV2, NBEA, NCAM1, NCAPG, NCOA7, NDC80, NDST4, NEB, NEK2, NELL1, NELL2, NETO2, NEURL1, NEURL1B, NEUROD4, NEUROG2, NEXMIF, NFASC, NFATC2, NHS, NKAIN2, NKX2-1, NLGN1, NLRP1,
NMI, NMNAT2, NMU, NNT, NOL4, NOVA1, NPC1L1, NPHS1, NPPA, NPTX1, NR0B2, NR2F1, NRCAM, NRM, NRP2, NRSN1, NRXN1, NRXN3, NTF3, NUAK1, NUF2, NYNRIN, OGDHL, OLFM1, ONECUT2,
OPRK1, OPTN, OSBPL3, OSBPL6, PAFAH1B3, PAK5, PALM2AKAP2, PAM, PBX1, PBX3, PCBP3, PCDH18, PCDH20, PCDH8, PCDH9, PCLO, PCP4, PCYT1B, PDE4DIP, PDE5A, PDLIM1, PDZRN4, PEG10, PELI2, PER3,
PEX5L, PGAP1, PGBD5, PGLYRP4, PGM2L1, PHACTR3, PHF21B, PHLDB2, PHTF1, PHYHD1, PHYHIPL, PIP5K1B, PITPNC1, PITPNM2, PKIA, PKIB, PLA2G12B, PLCE1, PLCG2, PLCL2, PLD5, PLEKHG1, PLEKHG4, PLEKHH2, PLLP,
PLP2, PLPP2, PLS1, PLSCR1, PLXNA2, PLXND1, PMAIP1, PNMA1, PNMA3, POLR3GL, POPDC1, POPDC3, POU2AF1, POU3F2, POU4F1, PPM1E, PPM1L, PPP1R14C, PPP1R1C, PRKAB1, PRMT8, PROM1, PROX1, PRPH, PRPH2,
PRSS1, PRSS16, PRSS2, PRSS3, PRSS3P2, PSG1, PSG3, PSG4, PSG6, PSG7, PSG8, PSG9, PSIP1, PTCHD1, PTN, PTPRH, PTPRN2, PTTG1, PTTG2, PTTG3P, QSER1, RABGAP1L, RAD21, RADX, RALYL,
RAPGEF5, RASD1, RASL11B, RASSF5, RASSF6, RBBP8, RBM38, RBP1, RBP2, RCAN1, RDH10, REEP1, REEP2, RET, REV3L, RFC4, RFTN1, RFX2, RGS16, RGS17, RHBDL3, RHEBL1, RHOJ, RIBC2, RIMBP2,
RIMKLA, RIMKLB, RIMS2, RIPPLY2, RNASEH2A, RNF182, RNF183, ROBO1, RPRM, RTKN2, RTL5, RTP4, RUMY1, RUMY2, RUMY3, RUMY4, RUNDC3A, RUNX1, RUNX1T1, S100A14, S100A2, S100A4, S100A6, SAAL1, SALL2,
SAMD12, SATB1, SCAMP5, SCG2, SCG3, SCG5, SCGB2A1, SCGB2A2, SCGN, SCIN, SCN3A, SCN8A, SCN9A, SCNN1A, SCRN1, SDC4, SEC11C, SEMA3A, SEMA5B, SEMA6D, SERGEF, SERPINB1, SERPINF1, SERTAD4, SESTD1,
SETBP1, SEZ6, SEZ6L, SEZ6L2, SGCB, SGCE, SGIP1, SGPP2, SH3BGRL, SH3BP5, SH3GL2, SH3PXD2A, SHISAL1, SIPA1L2, SIX1, SIX2, SKAP1, SLC16A14, SLC17A6, SLC24A3, SLC26A7, SLC26A9, SLC35D3, SLC35F1, SLC36A4,
SLC38A1, SLC43A3, SLC4A11, SLC6A20, SLCO3A1, SLFN11, SLFN13, SLIT2, SLITRK5, SLITRK6, SLPI, SMAD9, SMC1B, SMC2, SMC4, SMC6, SMOC1, SMPD3, SNAP25, SNCAIP, SNTG2, SOBP, SORBS1, SOX2, SOX5,
SPAG11A, SPAG11B, SPARC, SPARCL1, SPC25, SPRR1A, SPTB, SPX, SRGAP1, SRP9, SRRM3, SRRM4, ST18, ST6GAL2, ST6GALNAC2, ST6GALNAC4, STAP1, STARD9, STEAP3, STIL, STING1, STK32A, STK33, STMN1, STMN3,
STOX1, STOX2, STRA6, STX1A, STX2, STXBP1, STXBP5L, SULF1, SULT4A1, SUSD4, SV2A, SV2B, SVBP, SVOP, SYDE2, SYK, SYN1, SYN2, SYNE1, SYNGR4, SYP, SYT1, SYT11, SYT13, SYT4,
SYTL3, TAGLN2, TAGLN3, TAPT1, TBC1D1, TCERG1L, TCF4, TEAD1, TEKT2, TENT5A, TET1, TFAP2B, TFCP2L1, TFF3, TGFBI, THBD, THBS2, TIAM1, TIMELESS, TIMP3, TLE2, TLR1, TMEFF1, TMEM100, TMEM108,
TMEM145, TMEM150C, TMEM158, TMEM163, TMEM169, TMEM176B, TMEM181, TMEM35A, TMEM47, TMEM61, TMEM74, TMOD1, TMPRSS3, TMSB4X, TMTC1, TNFRSF11B, TNIK, TNS1, TOP2A, TOX, TOX3, TP53BP2, TPBG, TPH1, TPPP3,
TPX2, TREM1, TRIB2, TRIM67, TRIM9, TRPC1, TSHZ2, TSPAN11, TSPAN12, TSPAN2, TSPAN7, TTC39B, TTK, TUBA1A, TUBA1B, TUBA1C, TUBAL3, TUBB2B, TUBB3, TUBGCP3, TULP4, TYMS, UBASH3B, UBE2C, UBE2QL1,
UBE2T, UCHL1, UCP2, UGT8, UHRF1, UNC13A, UNC80, USP1, USP18, USP41P, VASH1, VAT1L, VCAN, VIL1, VIT, VWA5A, WDR49, WFDC2, WNT11, XCL1, XCL2, XYLT1, ZDBF2, ZDHHC13, ZDHHC15,
ZDHHC2, ZDHHC22, ZFP37, ZIC2, ZIC5, ZMAT4, ZNF711, ZNF750, ZNRF1

Gene set: PMC9414743-NIHMS1797327-supplement-2.xlsx-DEGs-Cluster3 UP
Study: PMC9414743
